GO term: phosphatidyl-N-methylethanolamine N-methyltransferase activity
Species: Mus musculus
Database: Gene Ontology annotations
Description: Catalysis of the reaction: S-adenosyl-L-methionine + phosphatidyl-N-methylethanolamine = S-adenosyl-L-homocysteine + phosphatidyl-N-dimethylethanolamine. Also catalyzes the transfer of a further methylgroup, producing phosphatidylcholine.
Identifier: GO:0000773
Synonyms: PLMT
Parent terms: is a N-methyltransferase activity; is a S-adenosylmethionine-dependent methyltransferase activity
Aspect: molecular function
Evidence codes: IBA biological aspect of ancestor; IEA electronic annotation

Genes annotated directly (1):
- Pemt (phosphatidylethanolamine N-methyltransferase): enables, IEA; IBA
